# Pisd

Organism: Mus musculus
Source: miEAA, NPInter mature

microRNAs (13):
mmu-miR-1907 mmu-miR-15a-3p mmu-miR-16-1-3p mmu-miR-6419 mmu-miR-15b-3p mmu-miR-107-3p mmu-miR-195a-5p mmu-miR-322-3p mmu-miR-103-3p mmu-miR-6353 mmu-miR-497a-5p mmu-miR-6342 mmu-miR-195b
